Organism: Homo sapiens
Source: Harmonizome dataset WikiPathways Pathways 2014
Set type: pathway

Genes (7):
XPO5 DICER1 TARBP2 DROSHA RAN MIR1306 DGCR8

Set: miRNA Biogenesis(Homo sapiens)
Link: http://www.wikipathways.org/instance/WP2338_r78504
